# nuclear receptor-mediated signaling pathway

Organism: Mus musculus
Source: Gene Ontology annotations
Aspect: biological process
Evidence codes: IMP mutant phenotype; ISO sequence orthology

The series of molecular signals initiated by a signaling molecule binding to an intracellular receptor of the nuclear receptor protein family, and ending with regulation of a downstream cellular process, e.g. transcription.

Genes annotated directly (2):
- Pla2g10 (phospholipase A2, group X): acts upstream of negative effect, IMP PMID:20844270; ISO
- Rxrb (retinoid X receptor beta): involved in, ISO

Further genes annotated to more specific terms (95):
- Greb1l (growth regulation by estrogen in breast cancer-like)
- Crkl (Crk like proto-oncogene, adaptor protein)
- Tbx1 (T-box 1)
- Ahr (aryl-hydrocarbon receptor)
- Ppargc1b (peroxisome proliferative activated receptor, gamma, coactivator 1 beta)
- Vdr (vitamin D (1,25-dihydroxyvitamin D3) receptor)
- Pdk3 (pyruvate dehydrogenase kinase, isoenzyme 3)
- Trip4 (thyroid hormone receptor interactor 4)
- Padi2 (peptidyl arginine deiminase, type II)
- Rarg (retinoic acid receptor, gamma)
- Src (src proto-oncogene, non-receptor tyrosine kinase)
- Ncoa2 (nuclear receptor coactivator 2)
- Cyp26b1 (cytochrome P450, family 26, subfamily b, polypeptide 1)
- Arv1 (ARV1 homolog, fatty acid homeostasis modulator)
- Nr3c1 (nuclear receptor subfamily 3, group C, member 1)
- AA986860 (expressed sequence AA986860)
- Gper1 (G protein-coupled estrogen receptor 1)
- Snw1 (SNW domain containing 1)
- Esrrg (estrogen-related receptor gamma)
- Pml (promyelocytic leukemia)
- Pgr (progesterone receptor)
- Taf7 (TATA-box binding protein associated factor 7)
- Carm1 (coactivator-associated arginine methyltransferase 1)
- Thrb (thyroid hormone receptor beta)
- Tmf1 (TATA element modulatory factor 1)
- Paqr7 (progestin and adipoQ receptor family member VII)
- Pou4f2 (POU domain, class 4, transcription factor 2)
- Cyp26a1 (cytochrome P450, family 26, subfamily a, polypeptide 1)
- Calcoco1 (calcium binding and coiled coil domain 1)
- Med1 (mediator complex subunit 1)
- Ywhah (tyrosine 3-monooxygenase/tryptophan 5-monooxygenase activation protein, eta polypeptide)
- Ddx5 (DEAD box helicase 5)
- Nkx3-1 (NK3 homeobox 1)
- Pias2 (protein inhibitor of activated STAT 2)
- Nr1h2 (nuclear receptor subfamily 1, group H, member 2)
- Rbfox2 (RNA binding protein, fox-1 homolog (C. elegans) 2)
- Ddx17 (DEAD box helicase 17)
- Ncoa3 (nuclear receptor coactivator 3)
- Pde3a (phosphodiesterase 3A, cGMP inhibited)
- Scgb2a2 (secretoglobin, family 2A, member 2)
- Thra (thyroid hormone receptor alpha)
- Phb1 (prohibitin 1)
- Ptf1a (pancreas specific transcription factor, 1a)
- Trerf1 (transcriptional regulating factor 1)
- Daxx (Fas death domain-associated protein)
- Ncoa1 (nuclear receptor coactivator 1)
- Esrra (estrogen related receptor, alpha)
- Nr1h4 (nuclear receptor subfamily 1, group H, member 4)
- Zdhhc7 (zinc finger, DHHC domain containing 7)
- Rxrg (retinoid X receptor gamma)
- Kdm4c (lysine (K)-specific demethylase 4C)
- Kmt2e (lysine (K)-specific methyltransferase 2E)
- Fkbp4 (FK506 binding protein 4)
- Fam120b (family with sequence similarity 120, member B)
- Rara (retinoic acid receptor, alpha)
- Esr2 (estrogen receptor 2 (beta))
- Abhd2 (abhydrolase domain containing 2)
- Rxra (retinoid X receptor alpha)
- Rwdd1 (RWD domain containing 1)
- Nr3c2 (nuclear receptor subfamily 3, group C, member 2)
- Ccdc62 (coiled-coil domain containing 62)
- Pim1 (Pim1, proto-oncogene, serine/threonine kinase)
- Safb (scaffold attachment factor B)
- Dnaja1 (DnaJ heat shock protein family (Hsp40) member A1)
- Ptges3 (prostaglandin E synthase 3)
- Errfi1 (ERBB receptor feedback inhibitor 1)
- Hmga1 (high mobility group AT-hook 1)
- Or51e2 (olfactory receptor family 51 subfamily E member 2)
- Paqr8 (progestin and adipoQ receptor family member VIII)
- Ppara (peroxisome proliferator activated receptor alpha)
- Psmc3ip (proteasome (prosome, macropain) 26S subunit, ATPase 3, interacting protein)
- Jak2 (Janus kinase 2)
- Esrrb (estrogen related receptor, beta)
- Hdac2 (histone deacetylase 2)
- Pparg (peroxisome proliferator activated receptor gamma)
- Park7 (Parkinson disease (autosomal recessive, early onset) 7)
- Zmiz1 (zinc finger, MIZ-type containing 1)
- Cst11 (cystatin 11)
- Klf9 (Kruppel-like transcription factor 9)
- Ar (androgen receptor)
- Aldh1a2 (aldehyde dehydrogenase family 1, subfamily A2)
- Paqr3 (progestin and adipoQ receptor family member III)
- Rhoa (ras homolog family member A)
- Gm16364 (predicted gene 16364)
- Ube3a (ubiquitin protein ligase E3A)
- Actn4 (actinin alpha 4)
- Aloxe3 (arachidonate lipoxygenase 3)
- Ubr5 (ubiquitin protein ligase E3 component n-recognin 5)
- Nedd4 (neural precursor cell expressed, developmentally down-regulated 4)
- Gprin3 (GPRIN family member 3)
- Kdm3a (lysine (K)-specific demethylase 3A)
- Huwe1 (HECT, UBA and WWE domain containing 1)
- Esr1 (estrogen receptor 1 (alpha))
- Wbp2 (WW domain binding protein 2)
- Rarb (retinoic acid receptor, beta)

Identifier: GO:0141193
Synonyms: nuclear receptor signaling pathway
Parent terms: is a intracellular receptor signaling pathway
Child terms with annotated genes: thyroid hormone receptor signaling pathway (4); nuclear receptor-mediated steroid hormone signaling pathway (65); peroxisome proliferator activated receptor signaling pathway (14); nuclear receptor-mediated bile acid signaling pathway (3); retinoic acid receptor signaling pathway (25); vitamin D receptor signaling pathway (5)
